Organism: Homo sapiens
Source: GeneSigDB
Tissue: Stem Cell
Study organism: Human
Platform: affy_HG-U95Av2
Source paper: PMID 15246160, table21

Genes (32):
ADGRE5, ANXA1, CD83, COL6A3, CSF2RB, DAG1, EFCAB13, F2R, FCER1G, FCGR2A, FLT3, GP1BA, GP5, GP9, HMMR, ICAM2, ITGA2B, ITGA6, ITGB5, LGALS1, LILRB1, MMRN1, NID1, PCDH9, PECAM1,
SELP, TGFBR2, THBS1, VCL, VDR, VWF, ZYX

Signature: StemCell_Shim04_33genes
Table 2. Adhesion- and receptor-associated genes ?See table 1
